Disease: Tubulointerstitial Nephritis and Uveitis
Species: Rattus norvegicus
Database: Rat Genome Database disease ontology annotations
Identifier: DOID:9006404
Synonyms: Dobrin syndrome; TINU syndrome; Tubulointerstitial nephritis and uveitis syndrome; Tubulointerstitial Nephritis with Uveitis
Parent terms: is a interstitial nephritis; is a uveitis
Evidence codes: ISO sequence orthology

Genes annotated directly (5):
- Crp (C-reactive protein): disease progression, ISO PMID:20813859
- Muc1 (mucin 1, cell surface associated): ISO PMID:17162148
- RT1-Ba (RT1 class II, locus Ba): ISO PMID:12556395
- RT1-Bb (RT1 class II, locus Bb): ISO PMID:12556395
- RT1-Db1 (RT1 class II, locus Db1): ISO PMID:12556395
